Organism: Aspergillus nidulans FGSC A4
Source: Gene Ontology annotations
Aspect: cellular component
Evidence codes: IEA electronic annotation

Genes annotated directly (2):
- ANIA_00874 (polynucleotide adenylyltransferase PAP1): is active in, IEA
- ANIA_01340 (polyadenylate-binding protein): is active in, IEA

GO term: nuclear exosome focus
An nuclear body involved in nuclear mRNA surveilllance. Contains at least Mmi1, or an ortholog of it, and the nuclear exosome.
Identifier: GO:1990251
Synonyms: Mmi1 nuclear focus
Parent terms: is a nuclear body
